# UPF1

Organism: Homo sapiens
Source: Harmonizome dataset Pathway Commons Protein-Protein Interactions
Set type: interacting protein
Association: protein-protein associations from low-throughput or high-throughput protein-protein interaction data
Measurement: association by data aggregation

UPF1 regulator of nonsense transcripts homolog (yeast). This gene encodes a protein that is part of a post-splicing multiprotein complex involved in both mRNA nuclear export and mRNA surveillance. mRNA surveillance detects exported mRNAs with truncated open reading frames and initiates nonsense-mediated mRNA decay (NMD). When translation ends upstream from the last exon-exon junction, this triggers NMD to degrade mRNAs containing premature stop codons. This protein is located only in the cytoplasm. When translation ends, it interacts with the protein that is a functional homolog of yeast Upf2p to trigger mRNA decapping. Use of multiple polyadenylation sites has been noted for this gene. Alternative splicing results in multiple transcript variants. [provided by RefSeq, Jul 2014] (NCBI Entrez Gene Database, 5976)

Genes (1722):
A1CF AAK1 AARS1 ABCD3 ABCE1 ABCF1 ABCF3 ABHD16A ABL1 ABL2 ACACA ACAT1 ACD ACIN1 ACO2 ACOT8 ACOX1 ACP1 ACSM3 ACSS2 ACTB ACTC1 ACTL6A ACTN1 ACTN4
ACTR1A ACTR2 ACTR3 ADAMTSL4 ADAR ADGRV1 ADNP AFDN AFG2A AFG2B AFG3L2 AGO1 AGO2 AGRN AHNAK AHSA1 AIFM1 AIMP1 AIMP2 AIP AK2 AKAP8 AKR7A2 ALB ALDH18A1
ALDH3A2 ALDH7A1 ALDOA ALKBH7 ALYREF ANAPC1 ANAPC10 ANAPC2 ANAPC7 ANKHD1 ANKRD17 ANLN ANP32A ANP32B ANXA1 ANXA11 ANXA2 ANXA7 AP1B1 AP2A1 AP2B1 AP2M1 AP2S1 AP3B1 APBB1IP
APC API5 APOA1 APOB APOE APRT AQR ARAF ARAP1 ARCN1 ARF4 ARF5 ARFGEF2 ARFIP1 ARG1 ARGLU1 ARHGEF1 ARHGEF17 ARHGEF2 ARID1A ARL1 ARL2 ARL8B ARPC3 ARSB
ASAH1 ASF1A ASH2L ATAD3A ATAD3B ATM ATP2A2 ATP5F1A ATP5F1B ATP5F1C ATP5ME ATP9A ATR ATRX ATXN2L AURKA AURKB AXIN1 AZI2 BABAM1 BACH1 BANF1 BAZ1A BBS9 BCAP31
BCAS2 BCL7C BCLAF1 BET1 BID BLM BLVRB BMI1 BMP2K BOLA2 BRD2 BRD4 BRD7 BRD8 BRI3BP BRIX1 BTAF1 BUB1 BUB1B BUB3 BYSL BZW1 BZW2 C19orf53 C1orf35
CACYBP CAD CALCOCO2 CALR CAMK1D CAMK2D CAMK2G CAMKK2 CAMSAP2 CAMSAP3 CAND1 CAPG CAPN1 CAPNS1 CAPRIN1 CAPZA1 CAPZB CARD10 CASC3 CAT CAVIN1 CBL CBX3 CCAR1 CCDC59
CCDC77 CCNB1 CCNT1 CCT2 CCT3 CCT4 CCT5 CCT6A CCT7 CCT8 CD2AP CDC14A CDC16 CDC20 CDC23 CDC27 CDC37 CDC42 CDC42EP1 CDC5L CDC73 CDK1 CDK11A CDK12 CDK17
CDK2 CDK3 CDK4 CDK9 CDKN2AIP CELF1 CELF2 CEP55 CFL1 CHAF1A CHCHD3 CHD1L CHD3 CHD4 CHD7 CHD8 CHEK1 CHERP CHLSN CHMP2A CHMP4B CHORDC1 CHUK CIRBP CKAP4
CKAP5 CKB CLASP1 CLASP2 CLIC1 CLINT1 CLP1 CLTA CLTC CNBP CNOT1 CNOT10 CNOT11 CNOT12 CNOT2 CNOT3 CNOT6L CNOT7 CNOT8 CNOT9 COA5 COASY COL1A1 COL8A1 COPA
COPB1 COPB2 COPE COPG1 COPG2 COPS3 COPS5 COPS6 CORO1B CORO1C COX5B CPNE3 CPSF1 CPSF2 CPSF3 CPSF4 CPSF6 CPSF7 CRKL CROCC CRYZ CSDE1 CSE1L CSK CSNK1A1
CSNK1D CSNK1E CSNK2A1 CSNK2B CSTF1 CSTF2 CSTF3 CTNNA1 CTNNB1 CTNND1 CTPS1 CTSD CTSH CTTN CTU1 CUL1 CUL2 CUL3 CUL5 CWC15 CWF19L1 CYCS DARS1 DAZAP1 DBN1
DCD DCP1A DCP2 DCTN1 DCTN2 DDB1 DDOST DDR1 DDX1 DDX17 DDX18 DDX19A DDX19B DDX20 DDX21 DDX23 DDX27 DDX39A DDX39B DDX3X DDX3Y DDX41 DDX42 DDX46 DDX47
DDX5 DDX50 DDX54 DDX6 DECR1 DEK DEPDC7 DES DHRS2 DHX15 DHX16 DHX30 DHX36 DHX37 DHX8 DHX9 DIAPH1 DIAPH3 DICER1 DIDO1 DIMT1 DKC1 DLAT DLST DLX4
DMAP1 DNA2 DNAH2 DNAJA1 DNAJA2 DNAJA3 DNAJB1 DNAJB11 DNAJC10 DNAJC13 DNAJC7 DNAJC9 DNM1L DNM2 DNMT1 DOCK1 DOCK2 DOCK5 DOCK8 DPF2 DRG1 DSC1 DSG1 DSP DST
DTYMK DUS3L DUT DYNC1H1 DYNC1I2 DYNC1LI1 DYNC1LI2 DYNLL1 DYNLL2 EBNA1BP2 ECPAS ECT2 EDC3 EDC4 EEA1 EEF1A1 EEF1A1P5 EEF1A2 EEF1B2 EEF1D EEF1E1 EEF1G EEF2 EEFSEC EFTUD2
EGFR EHD1 EHD4 EHHADH EHMT1 EIF2A EIF2AK2 EIF2B4 EIF2D EIF2S1 EIF2S2 EIF2S3 EIF3A EIF3B EIF3C EIF3D EIF3E EIF3F EIF3G EIF3H EIF3I EIF3K EIF3L EIF4A1 EIF4A2
EIF4A3 EIF4E EIF4G1 EIF4G2 EIF4G3 EIF4H EIF5B ELAVL1 ELF2 ELP1 EMD ENAH ENKD1 ENO1 EP400 EPB41L3 EPB41L5 EPN1 EPPK1 EPRS1 EPS15 EPS15L1 EPS8L2 ERAL1 ERCC1
ERCC6L ERH ERI1 ERI2 ERLIN1 ESD ESR1 ESS2 ESYT1 ETF1 ETV6 EWSR1 EXOC1 EXOC2 EXOC3 EXOC4 EXOC5 EXOC7 EXOSC10 EXOSC2 EXOSC4 EXOSC6 EZH2 EZR FAF1
FAM110B FAM120A FANCD2 FANCI FARSB FASN FAU FBL FBXO22 FEN1 FER FERMT1 FERMT3 FHOD1 FIP1L1 FIS1 FKBP4 FKBP5 FKBPL FLG2 FLII FLNA FLNB FLNC FLOT1
FLYWCH1 FMR1 FN1 FRG1 FSCN1 FTSJ3 FUBP1 FUBP3 FUS FXR2 FYTTD1 G3BP1 G3BP2 GAK GALK1 GANAB GAPDH GART GATAD2A GATAD2B GCN1 GEMIN2 GEMIN4 GEMIN5 GEMIN6
GFAP GIPC1 GLA GLMN GLRX3 GLYR1 GMPS GNA14 GNAI3 GNAS GNB1 GNB1L GNB2 GNB3 GNB4 GNL2 GNL3 GNL3L GNPTG GOLGA2 GOLGA7 GOLGB1 GP1BB GPRC5A GPS2
GRB2 GRIA4 GRWD1 GSDME GSK3A GSK3B GSN GSPT1 GSPT2 GSTK1 GSTP1 GTF2B GTF2I GTF3C1 GTF3C2 GTF3C3 GTF3C4 GTF3C5 GTPBP1 GTPBP4 GTSE1 GULP1 GYS1 H1-1 H1-10
H1-3 H1-4 H2AC12 H2AC13 H2AC14 H2AC19 H2AC20 H2AC25 H2AC4 H2AC6 H2AC7 H2AJ H2BC11 H2BC12 H2BC12L H2BC13 H2BC14 H2BC15 H2BC17 H2BC18 H2BC21 H2BC26 H2BC3 H2BC5 H2BC7
H2BC9 H3-4 H4C6 HACD3 HADHA HAUS7 HBA2 HBB HBE1 HBG1 HBG2 HBS1L HBZ HDAC1 HDAC2 HDAC5 HDAC6 HDLBP HEATR1 HEBP1 HELLS HERC1 HEY1 HIC2 HIKESHI
HIP1 HIP1R HIRA HK2 HLTF HMGA1 HMGB1 HMGB2 HMMR HNF4A HNRNPA0 HNRNPA1 HNRNPA1L2 HNRNPA2B1 HNRNPA3 HNRNPAB HNRNPC HNRNPD HNRNPDL HNRNPF HNRNPH1 HNRNPH3 HNRNPK HNRNPL HNRNPLL
HNRNPM HNRNPR HNRNPU HNRNPUL1 HNRNPUL2 HOXA9 HOXB9 HOXC8 HOXC9 HP1BP3 HPX HRNR HSD17B10 HSD17B4 HSDL2 HSP90AA1 HSP90AB1 HSP90B1 HSPA12A HSPA1B HSPA4 HSPA5 HSPA6 HSPA8 HSPA9
HSPB1 HSPD1 HSPE1 HSPH1 HTATSF1 HUWE1 IARS1 IDS IER3IP1 IGF2BP1 IGF2BP2 IGF2BP3 IGF2R IGHG1 IGKC IK IKBKB IKBKE IKBKG ILF2 ILF3 ILK IMMT INPPL1 INTS1
INTS12 INTS13 INTS3 INTS6 INTS8 IPO5 IPO7 IPO9 IQCB1 IQGAP1 IQGAP3 IRS4 IST1 ISY1 ITGA4 ITGA5 ITGB4 ITPK1 ITSN2 IVNS1ABP JUP KANSL1 KARS1 KDM1A KDM4A
KHDRBS1 KHSRP KIDINS220 KIF11 KIF21A KIF27 KIF2C KIF4A KIFBP KLB KLF16 KLHL40 KMT2D KNL1 KPNA1 KPNA2 KPNB1 KRT1 KRT10 KRT13 KRT14 KRT15 KRT16 KRT17 KRT18
KRT19 KRT2 KRT4 KRT5 KRT6A KRT6B KRT7 KRT72 KRT73 KRT77 KRT78 KRT8 KRT80 KRT9 KTI12 KTN1 L1RE1 LACTB LAGE3 LAMB2 LARP1 LARP4 LARP4B LARP7 LARS1
LAS1L LCN2 LDHA LDHB LDLRAP1 LENG1 LENG9 LGALS1 LGALS3BP LIMA1 LIMS1 LIN28A LIN28B LMNA LMNB1 LMO7 LONP1 LRPPRC LRRC1 LRRC40 LRRC47 LRRC59 LRRFIP2 LRWD1 LSM1
LSM14A LSM2 LSM3 LSM4 LSM6 LSM7 LUC7L2 LUC7L3 LUZP2 LYAR LYPLA1 LYPLA2 LYZ MACF1 MACROD1 MACROH2A1 MAD1L1 MAGED2 MAGEE2 MAGOH MAP1B MAP2 MAP2K2 MAP2K3 MAP2K4
MAP2K7 MAP3K11 MAP4 MAP7 MAP7D2 MAPK1 MAPK14 MAPK8 MAPRE1 MARCKS MARK1 MARK2 MARK3 MARK4 MARS1 MATR3 MAZ MBD3 MBNL1 MCF2L MCM2 MCM3 MCM4 MCM5 MCM7
MDN1 MED12 MED12L MED16 MED30 MED4 MED8 MELK MEMO1 MEPCE MET METTL13 MIDEAS MIF MKI67 MLEC MLH1 MLKL MOCS3 MORF4L1 MORF4L2 MOV10 MPP2 MRE11 MRPL12
MRPL19 MRPL43 MRPS23 MRPS9 MRTO4 MSANTD4 MSH2 MSH6 MSI2 MSX1 MTA2 MTA3 MTDH MTHFD1 MTREX MVP MYBBP1A MYH10 MYH14 MYH2 MYH9 MYL12A MYL6 MYO15B MYO18A
MYO1B MYO1C MYO6 MZT2B NAA15 NAA38 NACA NACC1 NADSYN1 NAP1L1 NAPA NARF NAT10 NBN NBPF8 NCAPD2 NCAPG NCAPH NCBP1 NCBP2 NCOR1 NCOR2 NDC80 NDRG1 NDUFA2
NDUFB10 NDUFS1 NDUFS3 NEFH NEFM NELFB NELFCD NF1 NFIC NFKB2 NIBAN2 NIP7 NIPBL NISCH NKRF NME4 NOL8 NOLC1 NONO NOP2 NOP56 NOP58 NPM1 NQO1 NQO2
NR2C2 NR2F2 NR2F6 NRF1 NRG1 NSF NSUN2 NSUN5 NTPCR NUAK1 NUCLEOLIN NUDC NUDT21 NUF2 NUMA1 NUP107 NUP153 NUP155 NUP188 NUP210 NUP214 NUP37 NUP50 NUP93 NUP98
NXF1 OGT OLA1 ORC2 ORC3 OTUD4 OXSR1 P4HB PABPC1 PABPC3 PABPC4 PABPC4L PABPN1 PAFAH1B3 PAICS PAK1 PAK1IP1 PAK4 PARN PARP1 PARP4 PARVA PARVB PATL1 PAXIP1
PBRM1 PCBP1 PCBP2 PCF11 PCID2 PCM1 PCMT1 PCMTD2 PCNA PCNT PDCD10 PDCD6 PDCD6IP PDCD7 PDHA1 PDHB PDIA4 PDIA6 PDLIM7 PDP1 PDPK1 PECR PEG10 PELO PELP1
PES1 PFDN2 PFKL PFKM PFKP PFN1 PGAM5 PHB1 PHB2 PHF5A PHGDH PI4KA PICALM PIGK PIK3CA PIK3CB PIK3R1 PIK3R2 PIK3R3 PIK3R4 PIM1 PIMREG PIN1 PKM PKN1
PKN2 PKP3 PLEC PLEKHA5 PLEKHB2 PLK1 PLRG1 PLS3 PMVK PNN PNP PNRC1 PNRC2 POGZ POLA1 POLD1 POLE POLR1A POLR1C POLR2A POLR2E POLR3A POLR3C POLR3D POLR3E
POLRMT POP1 PPA1 PPFIA1 PPIA PPID PPIH PPIL1 PPL PPM1D PPP1CA PPP1CB PPP1CC PPP2R1A PPP2R1B PPP5C PPT1 PRC1 PRCC PRDX1 PRDX2 PRDX6 PRKAA1 PRKAA2 PRKAB1
PRKAB2 PRKACA PRKAG1 PRKAG2 PRKCA PRKCD PRKCSH PRKDC PRKRA PRMT1 PRMT5 PRP4K PRPF19 PRPF3 PRPF31 PRPF4 PRPF40A PRPF6 PRPF8 PRRC2C PSIP1 PSMA1 PSMA2 PSMA4 PSMA6
PSMA7 PSMB1 PSMB2 PSMB4 PSMC1 PSMC2 PSMC3 PSMC4 PSMC5 PSMC6 PSMD1 PSMD11 PSMD12 PSMD13 PSMD2 PSMD3 PSMD4 PSMD9 PSME3 PSPC1 PSTPIP2 PTBP1 PTBP2 PTBP3 PTGES3
PTK2B PTPN11 PTPN23 PUF60 PUM1 PUM2 PURA PWP1 PYCR1 PYCR2 QARS QKI RAB10 RAB1A RAB23 RAB35 RAB8B RABAC1 RAC1 RAC2 RAC3 RACGAP1 RACK1 RAD18 RAD21
RAD50 RAE1 RAF1 RALY RAMAC RAN RANBP1 RANBP2 RANGAP1 RAP1B RAP2B RARS1 RAVER1 RB1CC1 RBBP4 RBBP5 RBBP7 RBFOX2 RBM10 RBM14 RBM15 RBM17 RBM28 RBM3 RBM39
RBM4 RBM42 RBM45 RBM7 RBM8A RBMS1 RBMX RC3H1 RC3H2 RCBTB1 RCC1 RCC2 RCOR1 RER1 RFC2 RFC3 RFC4 RFC5 RFX1 RFX5 RHOXF2 RIF1 RING1 RIOK1 RNF130
RNF17 RNF2 RNF32-DT RNMT RNPC3 RNPS1 RO60 ROCK2 RPA1 RPAP3 RPL10 RPL10A RPL11 RPL12 RPL13 RPL13A RPL14 RPL15 RPL17 RPL18 RPL18A RPL19 RPL21 RPL22 RPL23
RPL23A RPL24 RPL26 RPL26L1 RPL27 RPL27A RPL28 RPL29 RPL3 RPL30 RPL31 RPL32 RPL34 RPL35 RPL35A RPL36 RPL36A RPL36AL RPL37 RPL37A RPL38 RPL39 RPL3L RPL4 RPL41
RPL5 RPL6 RPL7 RPL7A RPL8 RPLP0 RPLP1 RPLP2 RPN1 RPN2 RPRD1A RPRD2 RPS10 RPS11 RPS12 RPS13 RPS14 RPS15 RPS15A RPS16 RPS17 RPS18 RPS19 RPS19BP1 RPS2
RPS20 RPS21 RPS23 RPS24 RPS25 RPS26 RPS27 RPS27A RPS28 RPS29 RPS3 RPS3A RPS4X RPS4Y1 RPS4Y2 RPS5 RPS6 RPS6KA1 RPS6KA3 RPS6KA4 RPS6KA6 RPS6KB2 RPS7 RPS8 RPS9
RPSA RRBP1 RRP12 RRP36 RSL1D1 RTCA RTCB RTRAF RUVBL1 RUVBL2 RXRB RYR1 S100A7 S100A8 S100A9 SACK1D SACK1H SACS SAR1B SARS1 SART1 SART3 SCAF8 SCAP SCN3A
SCRIB SCYL2 SDCBP SDHA SDHB SEC16A SEC23A SEC23B SEC24B SEC24C SEC31A SEC31B SEH1L SENP3 SEPTIN7 SEPTIN9 SERBP1 SERPINB12 SERPIND1 SERPINE1 SETX SF1 SF3A1 SF3A2 SF3A3
SF3B1 SF3B2 SF3B3 SF3B4 SF3B5 SFI1 SFPQ SGPL1 SHC1 SHOC2 SHROOM3 SIK2 SIK3 SIN3A SIRT7 SKA3 SKP1 SLBP SLC1A5 SLC25A3 SLC25A4 SLC25A5 SLC25A6 SLC2A1 SLIRP
SMARCA2 SMARCA4 SMARCA5 SMARCAD1 SMARCB1 SMARCC1 SMARCC2 SMARCD1 SMARCE1 SMC1A SMC2 SMC3 SMC4 SMCHD1 SMG1 SMG5 SMG6 SMG7 SMG8 SMG9 SMN2 SMYD3 SNAP29 SNAPC4 SND1
SNRNP200 SNRNP35 SNRNP40 SNRNP48 SNRNP70 SNRPA SNRPA1 SNRPB SNRPB2 SNRPD1 SNRPD2 SNRPD3 SNRPE SNRPF SNRPN SNUPN SNW1 SNX12 SNX2 SNX3 SPEN SPR SPTAN1 SPTBN1 SQSTM1
SREK1 SRI SRM SRP14 SRP19 SRP54 SRP68 SRP72 SRP9 SRPK1 SRPK2 SRRM1 SRRM2 SRSF1 SRSF11 SRSF2 SRSF3 SRSF4 SRSF5 SRSF6 SRSF7 SRSF9 SSB SSBP1 SSRP1
SSUH2 STAB1 STAG1 STAG2 STAT3 STAT5B STAU1 STAU2 STIP1 STK10 STK24 STK3 STK33 STK4 STMN1 STOM STOML2 STON2 STRAP STUB1 SUB1 SUGP2 SUGT1 SUMO1 SUMO2
SUPT16H SUPV3L1 SURF4 SUZ12 SYK SYMPK SYNCRIP SYNE1 SYNE2 TAF12 TAF15 TAF5L TAF9 TAGLN2 TANC2 TANK TAOK1 TARDBP TARS1 TARS2 TBC1D15 TBK1 TBKBP1 TBL1XR1 TBL2
TCERG1 TCF20 TCOF1 TCP1 TENT4A TERF2 TERT TEX10 TEX15 TF TFAM TFCP2 TFG TFRC TGM3 THAP1 THOC1 THOC2 THRAP3 TIA1 TIAL1 TIMM44 TLN1 TLN2 TMED10
TMED2 TMED9 TMEM33 TMOD3 TMPO TMTC2 TMX1 TNFAIP2 TNIK TNK1 TNK2 TNPO1 TNPO2 TNRC6C TOMM34 TOP1 TOP2A TOP2B TOPBP1 TOX4 TP53 TP53BP1 TPR TPX2 TRAP1
TRIM21 TRIM25 TRIM28 TRIM33 TRIP11 TRIP12 TRIP13 TRMT112 TRMT1L TRMT6 TRMT61A TRRAP TRUB1 TSG101 TSLIG2 TSLIG3A TSLIG3B TTC4 TTC9C TTI1 TTK TTLL12 TTN TTR TUBA1A
TUBA1B TUBA1C TUBA3E TUBA4A TUBB TUBB1 TUBB3 TUBB4B TUBB6 TUBG1 TUBGCP2 TUBGCP3 TUBGCP4 TUFM TWF1 TXN TYMS U2AF1 U2AF2 U2SURP UBA5 UBA52 UBAP2L UBB UBC
UBD UBE2M UBE2N UBE2NL UBE2Q1 UBE2S UBL4A UBL5 UBN1 UBR4 UBTF UCHL5 UCK2 ULK3 UMPS UNC45A UPF2 UPF3A UPF3B URM1 USO1 USP10 USP19 USP24 USP39
USP47 USP48 UTP18 UTP3 UTRN VAMP8 VAPA VARS1 VASP VAT1 VCAM1 VCL VCP VDAC1 VDAC2 VIM VIPAS39 VPS33A VPS33B VPS35 VPS36 VPS51 VRK1 VTA1 WAPL
WDR18 WDR33 WDR36 WDR41 WDR48 WDR5 WDR6 WIZ WRNIP1 XIRP1 XPC XPO1 XPO5 XPO6 XRCC5 XRCC6 XRN1 XRN2 YARS1 YARS2 YBEY YBX1 YBX3 YEATS4 YES1
YIPF1 YKT6 YLPM1 YTHDC2 YTHDF2 YWHAB YWHAE YWHAG YWHAH YWHAQ YWHAZ YY1 ZBTB7C ZC3HAV1 ZC3HC1 ZCCHC3 ZFP36 ZMAT5 ZNF326 ZNF638 ZNF768 ZYX

Link: http://www.ncbi.nlm.nih.gov/gene/5976
